Organism: Homo sapiens
Source: Enrichr library DGIdb Drug Targets 2024
Set type: protein targets of a drug or compound
Resource: https://dgidb.org/

Genes (9):
- AR (androgen receptor)
- ATAD5 (ATPase family AAA domain containing 5)
- EHMT2 (euchromatic histone lysine methyltransferase 2)
- GMNN (geminin DNA replication inhibitor)
- HSP90AA1 (heat shock protein 90 alpha family class A member 1)
- HTT (huntingtin)
- KDM4E (lysine demethylase 4E)
- OPRK1 (opioid receptor kappa 1)
- TP53 (tumor protein p53)

Set: CHLOROXINE
